Gene set: TG(16:1(9Z)/18:4(6Z,9Z,12Z,15Z)/22:5(4Z,7Z,10Z,13Z,16Z))
Species: Homo sapiens
Database: Harmonizome dataset HMDB Metabolites of Enzymes
Link: http://www.hmdb.ca/metabolites/HMDB48955
Set type: metabolite
Association: protein-metabolite associations by manual literature curation
Measurement: association by literature curation

Genes (34):
- APOB (apolipoprotein B)
- PNPLA4 (patatin like domain 4, phospholipase and triacylglycerol lipase)
- LIPG (lipase G, endothelial type)
- APOA1 (apolipoprotein A1)
- MTTP (microsomal triglyceride transfer protein)
- DGAT1 (diacylglycerol O-acyltransferase 1)
- LPL (lipoprotein lipase)
- MOGAT1 (monoacylglycerol O-acyltransferase 1)
- MOGAT2 (monoacylglycerol O-acyltransferase 2)
- CES1 (carboxylesterase 1)
- CD36 (CD36 molecule (CD36 blood group))
- CPT2 (carnitine palmitoyltransferase 2)
- SLC27A1 (solute carrier family 27 member 1)
- APOE (apolipoprotein E)
- PNPLA3 (patatin like domain 3, 1-acylglycerol-3-phosphate O-acyltransferase)
- PNLIPRP1 (pancreatic lipase related protein 1)
- LIPC (lipase C, hepatic type)
- CETP (cholesteryl ester transfer protein)
- MGLL (monoglyceride lipase)
- MOGAT3 (monoacylglycerol O-acyltransferase 3)
- APOA4 (apolipoprotein A4)
- P4HB (prolyl 4-hydroxylase subunit beta)
- CPT1B (carnitine palmitoyltransferase 1B)
- PNLIPRP2 (pancreatic lipase related protein 2 (gene/pseudogene))
- DGAT2 (diacylglycerol O-acyltransferase 2)
- CEL (carboxyl ester lipase)
- PNLIP (pancreatic lipase)
- CPT1A (carnitine palmitoyltransferase 1A)
- LIPE (lipase E, hormone sensitive type)
- LIPA (lipase A, lysosomal acid type)
- PLB1 (phospholipase B1)
- LIPF (lipase F, gastric type)
- APOA5 (apolipoprotein A5)
- APOC3 (apolipoprotein C3)
